microRNA set: Cbx6
Species: Mus musculus
Database: miEAA, NPInter mature

microRNAs (26):
mmu-miR-19a-3p, mmu-miR-6353, mmu-miR-19b-3p, mmu-miR-6342, mmu-miR-195b, mmu-miR-16-1-3p, mmu-miR-130b-3p, mmu-miR-195a-5p, mmu-miR-495-3p, mmu-miR-6419, mmu-miR-301a-3p, mmu-miR-9-3p, mmu-miR-322-3p, mmu-miR-1907, mmu-miR-15a-3p, mmu-miR-130a-3p, mmu-miR-721, mmu-miR-669n, mmu-miR-291b-3p, mmu-miR-497a-5p, mmu-miR-1948-3p, mmu-miR-15b-3p, mmu-miR-467b-3p, mmu-miR-1192, mmu-miR-301b-3p,
mmu-miR-191-3p
